rectum
Homo sapiens, Harmonizome dataset HPA Tissue Gene Expression Profiles

The terminal part of the intestine from the sigmoid flexure to the anus. (BRENDA Tissue and Enzyme Source Ontology, BTO_0001158)

Set type: tissue
Association: gene-tissue associations by differential expression of gene across tissues
Measurement: gene expression by RNA-seq

High expression (792):
NPIPB15, CLN3, MPDU1, ST6GALNAC6, HARS2, COX7A2, AVL9, TMEM168, CCDC14, NHEJ1, MAPKAPK5, SLC26A6, NEK3, COG2, DNTTIP1, GALNT8, TMEM44, PARL, TMX2, TOR1B, POP1, PLCD1, ZNF587, CCDC175, B3GALT5-AS1,
MRRF, TMEM106C, MRPL27, AHCYL2, IMPA1, SATB2, ATG4A, PREP, CALCOCO2, COPG1, NOP10, POLR2H, RER1, MUC12, SLC50A1, ETHE1, BIVM-ERCC5, DNAJC11, GJA9, MAP2K6, MTM1, CNNM4, PIGZ, DCTPP1, SLC35A4,
NOX1, NPIPB7, MLLT3, PGGT1B, NXPE1, CA1, MS4A12, SLC35A1, SLC35B3, PSMG1, TRPM6, MTIF2, MRPS18A, MRPS5, NEO1, ARPIN-AP3S2, PTPRO, BECN1, DHX32, SQOR, GSS, EYS, SIAE, SIRAL1, C6orf136,
SPPL2A, FRYL, C14orf119, PDE6A, SCYL2, PTGDR, CNTD1, SLC26A2, MIEN1, SPAG1, ITLN1, NR3C2, PLGRKT, NUDT15, SELENBP1, CASP6, CA7, ORMDL2, FFAR4, SAMD13, PHF7, PWWP2A, GDE1, OTOP2, COX6B2,
PPP1R11, FOXD2, BEST2, BRPF3, GLRA2, MYO1D, SRI, MUC4, NPIPB8, CEACAM7, GOLPH3L, NXPE4, ST6GALNAC1, PTRH2, NCBP1, AAGAB, LHX4, TPH1, BEST4, MRPL13, UEVLD, PDE8A, REP15, ZFP91, TMEM135,
GBF1, B3GNT7, MFHAS1, ARFIP2, ZSCAN9, ZNF195, NCR3LG1, FAR2, TMEM141, FASTKD1, CCL26, FAM162A, CTSA, AP5M1, BLOC1S1, FUCA2, TOMM22, GORASP1, CA4, TMCO1, TMEM186, GNE, ZNF321P, GUCA2A, AIFM3,
SLC10A7, NANS, SEMA4G, PRELID2, DYNC1LI2, KLHL12, CSNK1G3, VPS25, GAL3ST2, TEFM, HIGD1A, PMM2, RAVER2, CANT1, HEPACAM2, TDRD7, LRIT2, SYTL2, TRABD2A, ITM2C, C5orf63, MUC2, FARSB, KRAS, CDX1,
OS9, SCAMP2, GPBP1L1, GBA2, TMIGD1, HSBP1L1, FERMT1, SLC26A3, LRRC59, LRRC57, ZDHHC23, FAM120A, MTRF1L, ATIC, B3GALT5, NARS1, ATP5MK, KRCC1, HOXB13, C1QBP, BRCC3, RNPEP, ABHD3, QARS, DHDDS,
NEDD4L, IP6K2, LRRC31, GPA33, PYY, CDHR1, B3GALT1, DPAGT1, CPA6, VWA5A, EPHB2, TBC1D12, TMEM62, NRARP, TTLL6, GMDS, ENTPD5, VMP1, C1GALT1C1, LSM12, TM9SF4, CLIC1, NIPSNAP3A, RXFP4, NPIPB6,
ZSWIM6, ARV1, CEACAM1, AP2B1, MLX, SELENOP, COG4, SLC35A3, COXFA4L3, TUFM, FKSG49, TXNDC12, NOXO1, CMAS, CYB5B, ACTL6A, BCL10, DARS2, AGPS, COX4I1, ZG16, MIER3, CAPN9, ATP8B1, GORAB,
PRR5L, ZNF774, GMPPA, CCDC112, CCDC183, MACIR, LYPD8, PRDM4, FBXO25, ANKHD1-EIF4EBP3, PADI2, CEACAM5, ANKRD17, SLC35D1, PKIB, PDXDC1, UNC13B, NAAA, PTGR3, GPR15LG, TBX10, SRPK1, VPS8, MUC3A, PARM1,
SLC6A7, SNF8, UGDH, CCDC47, NXPE2, EARS2, IL37, LGALS9C, CALML4, LRPPRC, COP1, SPECC1L-ADORA2A, FBXO34, PHB1, PHLPP2, DPP3, ZNF695, PIGU, LINC01559, ZNF57, CCDC51, GALNT7, TTC13, TMEM183A, TTC39A,
GALNT12, UQCRH, MIX23, PPIA, ABHD17C, GPR63, PDCD6, LGALS4, BEND3, ACSS2, PPARGC1B, LIMA1, CD163L1, PPY, PIRT, PDSS1, HOXB9, AKAP19, GNPTAB, NSF, USP45, TLDC2, RGMB, ISX, COPB2,
CDH17, TMEM72, VPS36, CCNI2, ZNF69, PTCH1, CLCN2, C1orf226, SLC35A2, ABHD12B, NAT1, MRPL35, PDZD11, LARS2, FUCA1, LEFTY1, CTAGE4, NPY4R, MTMR11, EPHA10, EDEM3, TGOLN2, CYP2R1, SPIN2B, COA7,
CLCA1, STOML2, PSENEN, PLPBP, ADAMDEC1, CDX2, MLEC, MRPS33, MAD2L1BP, FSIP2, B3GNT6, NAA35, ZNF165, RPS4Y1, SUMF1, MCOLN2, HRCT1, TFF3, S100A10, TMEM59, CYCS, ALG5, HAVCR1, FHIP1B, TPSG1,
PRKAB1, NT5C3A, CCL24, TIMCC, THG1L, HK2, UFC1, SLC25A24, DSG4, PMFBP1, MTOR, COQ2, DNM2, RNF43, XPNPEP1, PLCE1, FER1L6, IL13RA1, ADORA2B, TRIM31, GPR15, UNG, AQP8, GRSF1, ATP6V0D1,
FAS, PDPK1, RIMKLA, GANC, ATP10B, APPL2, LEO1, ECT2, EIF4E2, TMEM164, ANKDD1B, SLC39A7, GRM8, MKRN1, ATP1B3, FARP2, BDH1, B3GNT8, CHCHD4, SDF2, PEX1, IARS2, P2RY4, ARFIP1, GOLGA5,
TCP10L3, GUCY2C, LGALS9B, PPP1R14D, STIL, EIF2B5, CPT2, CHST5, HNRNPAB, IFT172, MRPS35, LRRCC1, PRORP, RNF167, MRPL42, CASK, PPA2, TMEM9B, FAM170A, PLBD1, OR4F16, LRATD1, MRPL11, PRKAA1, AKAP9,
GSKIP, ERAL1, EI24, HMBS, TRIAP1, DNAH3, ZSCAN16, STYK1, ATP2C2, NIF3L1, MYO19, CHMP3, GLB1, HMGA2, ERI2, ALG1, EFNA4, TMEM236, TIGD6, GSR, LRRC19, WASHC2C, DHRS9, BFAR, ZNF823,
TMSB4Y, HOXA13, ZNF552, SLC44A1, AKAP5, STXBP5, SLC9A2, FXYD3, UCK2, JAGN1, DUSP18, ZDHHC3, SMAGP, YAE1, C5orf22, NDUFA9, RASL11A, HNRNPUL2-BSCL2, GSDMB, CASP5, CLCA4, EAPP, MLXIP, CES3, TDP2,
HECTD3, NDC1, GART, PRDX6, MDM2, ZNF169, DSG2, MRPL3, PLS1, NCR2, GNPNAT1, MEP1A, ANKRD20A1, TSPAN1, COX6B1, CERS6, CA2, ENDOD1, SLC28A2, CEP57L1, ZWILCH, SLC12A2, TARS1, DHX15, COQ3,
COPA, HOXB3, ZC3H14, CASP7, SNX7, CD1B, ROCK2, EFCAB5, ZZEF1, ATP5PB, FRMD1, LINC01588, COG1, PPP6C, MCTS1, MBOAT1, RTCB, ZNF808, NBPF4, OR4F29, SFMBT1, NCOA6, GFPT1, KLK15, REG4,
ARF4, DHX35, DISP2, IPO8, GBA1, FAM3D, BTNL3, DAP3, MTCH2, ARPIN, PSEN1, PTPRK, AP3B1, ARF3, HINFP, NSUN3, LRRC1, SLC22A13, PDE9A, B3GAT2, TSPAN3, CNOT11, SLC36A1, MGAT4B, FSIP1,
SPINK4, SULT1B1, RBM45, XK, SNX13, NET1, ZNF789, VIP, VSIG10, ERN2, DCTN2, VPS29, CHP2, ST3GAL4, WNK4, NDUFA10, DHRS11, ARHGEF39, BCL2L14, GMFB, GCG, ZNF124, TUBAL3, LIPH, OR56B4,
APOBEC3B, MYO1A, GALNT5, HOXA2, VIL1, NAE1, CAPN8, PIGF, TINAG, PPM1G, GUCA2B, CNPY2, STAMBP, CCT5, ZDHHC16, SLC39A12, HHLA2, UBR2, INTS8, GAS2L3, MYB, RGP1, LGALS3, SIPA1L2, VSTM5,
BCLAF3, PPIP5K1, GGH, MTFMT, ERCC8, TNFRSF11A, NT5DC3, MED4, EFL1, TPD52, FOXH1, NBPF6, SLC25A40, MMAA, HDAC1, LCN15, AUP1, SI, PIGT, TSPAN8, PSMA3, DNMBP, LIAS, ADGB, TESMIN,
SCYL3, MUC13, FABP2, DDOST, ACAD10, SLC44A3, ZNF700, ABHD11, NHERF4, HPDL, LDHAL6B, LGR4, COX15, SYNJ2BP, ZNF613, ARHGAP44, CRACR2A, RIPK1, CLMN, BCL2L15, ATP23, GCNT3, SMPDL3A, TTPA, CLRN3,
CIAPIN1, DCTN5, CLDN8, RHBDL2, TMEM131, PNPT1, LARP1B, C2CD5, RALGAPB, RABGGTB, AK2, VPS50, FAM177A1, KIF13B, ZNF443, JOSD1, TIMM21, NDUFS3, KRT20, ANO10, SUCLG2, DDX60, MRPS30, PAQR8, PRRC1,
ANKRD20A2P, LRRIQ4, MCMDC2, POC1B, FZD5, STARD10, TMEM200A, STK38, MUC17, ZNF675, KCTD9, ATP5MC1, RELCH, CAPN13, VAMP8, CCL28, SPRYD4, CSNK2A1, MYH15, BCKDHB, PIP5K1B, SNORC, SLC39A8, CAAP1, LANCL3,
ANKRD30B, ICA1, TTLL2, DERA, DLEU1, EIF6, BTNL8, MFSD11, PRR14L, SCGN, OTULINL, APOBEC3H, LSM5, SPIRE2, DYRK4, ASCC3, AQR, SLC35G1, PCTP, SULT1A3, LPCAT4, PTAR1, TSPAN11, LACC1, TM9SF2,
PARP4, ZNF215, METTL13, VAV3, SLC18A1, MRPS16, NOS2, NUDT5, KHDC4, MAPK9, BNIP5, COG3, VAPA, VSIG2, VPS33B, NUBPL, GPRC5D, METTL17, CLDN7, EBAG9, COPS5, DNPEP, NDUFA12, BMP4, SLC17A4,
PSMA6, ANKRD20A3P, SLC67A1-AS, GPD2, WFDC3, CASD1, PRELID3B, CD63, CENPV, UQCRFS1, SLC25A5, LYRM2, EPS8L3, PLAAT2, TMEM253, SEC61G, TM7SF3

Low expression (502):
TBL3, TSSC4, ZNRD2, POMC, ABHD8, WDR24, FKBP8, MBD3, UBALD1, UBXN6, NUBP2, MPG, CEP131, ADRM1, CTU2, PHRF1, GPS1, MCRIP1, ZNF512B, COMT, RNH1, KLK14, PANX2, NDUFA11, ANAPC11,
SCYL1, A1BG, SCNN1D, TMEM121, MED16, C16orf86, KDM4B, GNB1L, RTN4RL2, GUK1, XAB2, CCDC124, MRPL55, SIVA1, THAP7, ATG2A, LDHC, TELO2, LRRC24, RAB11B, CHERP, GADD45GIP1, E4F1, TCAP, NR1H2,
ARMC5, TRAPPC5, ULK1, AP2A1, RFNG, DRAP1, FBXL9P, SMIM1, UBTD1, DPP7, VASN, DGCR6L, DNLZ, ZNF428, ELL, ARL8A, WDR18, TOLLIP, CITED4, INTS1, MIB2, GTPBP6, TSR3, ZNHIT2, SGTA,
TRIM73, TMEM161A, IRF2BP1, TMEM175, NFKBIL1, TRIM8, CHADL, SLC27A5, MAP3K10, SART1, SCAF1, CIC, PTRH1, NME3, TCEA2, MRPL53, BRD4, OOEP, FEM1A, C16orf96, CSNK1G2, TMED1, ZBTB45, ZC3H3, UCK1,
EGFL7, SPSB3, AHDC1, POLR2E, NCKAP5L, USE1, POP7, LMF2, PRR12, MAD2L2, MGRN1, SMOX, GALK1, TXNRD2, CHRNE, COL18A1, JOSD2, CTBP1, DIPK1B, ARL6IP4, PPP6R2, DAPK3, MLST8, THAP3, CHST12,
WDR81, MGMT, PRSS45P, RAB43, ESS2, PUSL1, FAM50B, CTRB2, SERPINB2, RNF126, ZBTB17, FAAP20, ZNF653, DDX49, KIFC3, SLC2A4RG, ZGPAT, PTOV1, NDUFS7, H1-10, DVL1, GPR146, RHBDD3, ESM1, RFX1,
MECP2, PIN1, DDX54, PDLIM2, GRWD1, RPS10-NUDT3, ANKRD39, DDIT4, RAB11FIP3, LONP1, MLLT1, FAM174C, FLYWCH1, FBXL18, RNASE10, SBF1, BTBD2, SERTAD1, DLK1, SH3GL1, ZNF574, ELOB, RASIP1, WIZ, RRP12,
SHARPIN, CBX8, GPAA1, ZNF282, NKPD1, TMEM201, RIPOR1, BBLN, HSPA1A, ASPSCR1, GAA, MZT2A, CHCHD5, GET4, ZCCHC3, PLEKHF1, TRMT61A, VPS9D1, NELFB, PLEKHM2, AMDHD2, PCSK4, ASMTL, ZSWIM4, MAP2K7,
NXPH4, SURF2, ZFTRAF1, SSNA1, ZNF414, CRIP2, ZNF628, C19orf47, ATP11A, DEF8, BCL9L, FASN, STOML1, HSPA1B, RBM42, HEXIM2, GAMT, ZMAT5, ISYNA1, TMEM86B, BOP1, BRICD5, BRF1, SLC66A2, POLN,
SIX5, TMUB1, STRN4, KRT16, CHLSN, FBRSL1, LRWD1, CMTM2, KRABD3, NCOR2, CCDC22, ATAD3A, FZR1, BRAT1, ZDHHC8, UCN, MAFK, PEX16, PLEKHH3, CBX4, NPRL3, DEAF1, MRPL28, CLCN7, MXD4,
ABHD17A, MID1IP1, SLC66A1, ANAPC2, EXOSC4, C1orf35, GMEB2, RPS19BP1, SLC25A42, RPUSD1, NKX3-1, FCN2, RPS9, CRTC1, NOSIP, R3HCC1, TUBGCP6, CPA1, SF3A2, PKD1, RXRA, RAI1, EVA1B, NUCB1, GRINA,
DRD4, NOC4L, KRT5, WBP2, CDC34, CCDC85B, SLC75A1, TBX6, TJAP1, PRR7, KCNN1, RRAD, H2AC18, ZNF362, IRX3, VPS18, MAN2B2, PHF13, PACS2, MVD, CCDC106, APBA3, LRP3, TBKBP1, MRPL4,
FUZ, PNMA6B, BCKDK, FAAP100, KMT2B, TWF2, HSF1, SOX12, NPEPL1, H2AC19, ATAD3C, CYP26A1, RTN4RL1, HDAC5, SHC2, HSPBP1, LRRC4B, LTBP3, DOHH, TBC1D17, SARDH, LSM14B, FBXW5, PPM1F, MIIP,
MTA1, PEX39, NT5M, TAB1, CTRB1, IZUMO1, PRRC2B, TFPT, POLR2L, FLYWCH2, NELFA, NCDN, SAC3D1, EEF2, CASTOR1, C1orf52, LLGL1, CFAP410, POLR2I, SUN2, NATD1, CFAP251, COPE, TRIP6, GAS2L1,
SPX, SHANK3, VPS51, ARVCF, REX1BD, NDUFC2, SLC4A2, ACD, PPP1R37, EEF1D, SNAPC2, KDM6B, SCAND1, ADAMTSL2, GDPD5, ZBTB46, OGFOD3, CCDC38, IMP4, INPP5E, EIF3G, PIGQ, UCKL1, INKA1, MRPL43,
MAPK8IP3, POLR1G, TEKTIP1, SLC26A11, TRIM35, KLHL17, HDGFL2, CDPF1, CACTIN, ZNF835, RPP21, TIGD5, CFAP58, TTLL9, RTEL1-TNFRSF6B, MGAT2, RPLP1, DOK7, KLHL21, OGFOD2, DEFA3, IQSEC1, SLC39A13, ZNF444, FBXO44,
ZNF598, AIP, ACAP3, IRF2BPL, SLC38A10, VWA1, TSNARE1, GJA3, TLR9, PARP10, JADE1, PCIF1, CBARP, MZT2B, RTN4R, ZNF843, FAU, TNK2, THAP8, CELA2B, ABTB1, ZFPL1, ADAMTS10, TRIM74, PIDD1,
OGFR, PYCR2, METRN, GPX4, GTF2F1, TMEM213, LAMA5, GNPTG, CHPF, AMFR, SH2D3C, CIMAP1B, SELENOO, TLE5, MTG2, PTPN23, NINJ1, RNASEK-C17orf49, KCNK15, CENPB, AP1M1, GPX1, CHST1, KCNE5, LENG1,
PNPLA6, HSPB1, STUB1, CRISP3, AP5Z1, GPC1, TRMT2A, SSBP4, DHX34, SOX18, TECPR1, COXFA4L2, INHBB, MEGF6, C19orf53, SAP18, CROCC, ATXN7L2, KNDC1, SLX9, XIRP2, ASIP, RPL29, ACTN2, MDFI,
RGS12, ZNF524, PACSIN3, UPK2, DBN1, HSD11B1L, NOC2L, CEBPB, KANK3, ELFN1, SYNGR1, LIPE, RUVBL2, TMEM259, PKN1, DBP, LY6E, SNAPC4, FJX1, NQO2, ZBTB12, DNAJB2, ADISSP, JMJD4, RGCC,
PPP2R3B, BRD3
